Organism: Homo sapiens
Source: DisGeNET, all sources
Class: Pathologic Function

Score 0.3 or more (184):
PLAUR CHI3L1 MMP1 MMP9 TIMP1 ACO1 ACTB AHR ALDOA ALOX5 AMBP ANXA1 ANXA2 ARF1 RHOA AXL BSG CALR CALU CAT CDH1 CDH2 CDKN2A CFL1 CHRNA7
CSTB CTBP2 CTNNB1 CTSB CTSD CTSS CYP2E1 DLX4 DMD DNMT1 EDNRB EEF2 EGF EGFR EIF4E EN1 ENO1 EPO EPOR EPS8 ESR1 FN1 FTH1 FTL HGF
NRG1 HIF1A HMGCS2 HMOX1 HRAS ID4 IGF1 IL1B IL1RN IL6 INS IREB2 ITGA5 ITGB1 ITPK1 CD82 KRT7 KRT19 RPSA LDHB LOXL2 MET MMP2 MMP3 MMP14
MT2A MT3 MYD88 MYH9 MYLK PPP1R12B NCAM1 NEK2 NME1 NOTCH2 PAX6 PKM PLAU MAPK1 MAPK3 PTEN PTK2 RELA RPL3L RPS6KA3 S100A4 S100A11 CCL2 CCL5 CXCL12
SET SHBG SLC6A12 SNAI2 SMPD1 SNAI1 SOD2 SORL1 SOX11 SP1 SRC TBX15 ZEB1 PRDX2 TF TGFB1 TGIF1 TIMP3 TKT TLN1 TLR4 TNF TP53BP2 TWIST1 TXN
SUMO1 VIM XPC XRCC3 ZFP36 ZBTB16 CXCR4 DEK HMGA2 RECK ELP1 FGF16 S1PR2 PAGE4 ADAMTS1 BCAR1 ZEB2 GAB2 NUAK1 HOXB13 SEPTIN9 HPSE KDM1A BRMS1 FOXP1
PDCD4 UBQLN1 ANGPTL4 LEF1 TRPM7 ELP3 AKR1B10 SLC39A10 AHNAK LIN28A CTU1 ALKBH8 MTDH TMEM139 H19 CTU2 MALAT1 RNF207 MIR141 MIR155 MIR191 MIR200B MIR200C MIR21 MIR215
MIR217 MIR346 GLYCAM1 MIR532 HULC MIR940 MIR543 MIR874 MIR1271

Score 0.1 to 0.3 (1):
ANGPT1

Score below 0.1, mostly text-mined (8):
ETS1 NOS2 NTRK2 LGI1 SEMA3A SEMA3C MGAT5B CD24

Disease: Neoplasm Invasiveness
UMLS: C0027626
